Organism: Rattus norvegicus
Source: Gene Ontology annotations
Aspect: molecular function
Evidence codes: IBA biological aspect of ancestor; IDA direct assay; IEA electronic annotation; ISO sequence orthology; ISS sequence or structural similarity

Genes annotated directly (18):
- Alox5ap (arachidonate 5-lipoxygenase activating protein): enables, IBA
- Cp (ceruloplasmin): enables, IEA; ISS; ISO
- Gpx1: enables, IDA PMID:1640255; IEA; ISS; IBA; 1 more
- Gpx2: enables, IDA PMID:9685647; IEA; IBA; ISO
- Gpx3: enables, IEA; ISS; IBA
- Gpx4: enables, IEA; ISS; IBA; ISO
- Gpx5: enables, IEA; IBA
- Gpx6: enables, IEA; IBA
- Gstk1: enables, IDA PMID:12720545; IEA; IBA; ISO
- Gstp1: enables, IEA; ISO
- Gstt1: enables, IDA PMID:9344408; IEA; ISO
- Gstt2: enables, IDA PMID:9344408; IEA
- Ltc4s (leukotriene C4 synthase): enables, IBA
- Mgst2: enables, IDA PMID:14637132; IBA; IEA; ISO
- Mgst3: enables, IDA PMID:14637132; IBA; ISO
- Mgst3l1: enables, IBA
- Prdx6 (peroxiredoxin 6): enables, IDA PMID:8641418; IEA; ISO
- Ptges (prostaglandin E synthase): enables, ISS; ISO

Genes annotated directly: enables, ISO (4):
- Clic2 (CLIC family member 2)
- Gsta1
- Mgst1
- Gstm2

Genes annotated directly: enables, IEA (4):
- Gstm7
- Gpx8
- Gpx7
- Gstt3

GO term: glutathione peroxidase activity
Catalysis of the reaction: 2 glutathione + H2O2 = oxidized glutathione + 2 H2O.
Identifier: GO:0004602
Parent terms: is a peroxidase activity
